intestine smooth muscle contraction
Rattus norvegicus, Gene Ontology annotations

A process in which force is generated within smooth muscle tissue, resulting in a change in muscle geometry. This process occurs in the intestine. Force generation involves a chemo-mechanical energy conversion step that is carried out by the actin/myosin complex activity, which generates force through ATP hydrolysis. The intestine is the section of the alimentary canal from the stomach to the anal canal. It includes the large intestine and small intestine.

Identifier: GO:0014827
Parent terms: is a phasic smooth muscle contraction; is a gastro-intestinal system smooth muscle contraction
Child terms with annotated genes: small intestine smooth muscle contraction (1)
Aspect: biological process
Evidence codes: IBA biological aspect of ancestor; IMP mutant phenotype; ISO sequence orthology; ISS sequence or structural similarity

Genes annotated directly (4):
- Htr1d (5-hydroxytryptamine receptor 1D): involved in, ISO
- Htr2b (5-hydroxytryptamine receptor 2B): involved in, ISS; ISO
- Ptger3 (prostaglandin E receptor 3): involved in, IMP PMID:24170253; IBA
- Tacr2 (tachykinin receptor 2): involved in, IMP PMID:11275010

Further genes annotated to more specific terms (1):
- Scn11a (sodium voltage-gated channel alpha subunit 11)
